# uniplex complex (GO:1990246)

Organism: Homo sapiens
Source: miEAA, GO Annotations indirect mature

microRNAs (58):
hsa-miR-10a-5p, hsa-miR-1178-5p, hsa-miR-125a-3p, hsa-miR-1260a, hsa-miR-1260b, hsa-miR-136-5p, hsa-miR-139-3p, hsa-miR-1470, hsa-miR-15a-5p, hsa-miR-15b-5p, hsa-miR-16-5p, hsa-miR-188-3p, hsa-miR-195-5p, hsa-miR-2115-5p, hsa-miR-214-3p, hsa-miR-23a-3p, hsa-miR-25-5p, hsa-miR-26b-5p, hsa-miR-3156-3p, hsa-miR-3173-3p, hsa-miR-324-3p, hsa-miR-329-3p, hsa-miR-3619-5p, hsa-miR-362-3p, hsa-miR-3665,
hsa-miR-3909, hsa-miR-3977, hsa-miR-424-5p, hsa-miR-4287, hsa-miR-4469, hsa-miR-4667-3p, hsa-miR-4685-3p, hsa-miR-4716-5p, hsa-miR-4780, hsa-miR-4795-5p, hsa-miR-488-3p, hsa-miR-497-5p, hsa-miR-515-5p, hsa-miR-516a-3p, hsa-miR-516b-3p, hsa-miR-519e-5p, hsa-miR-548e-5p, hsa-miR-5681a, hsa-miR-615-3p, hsa-miR-623, hsa-miR-629-3p, hsa-miR-658, hsa-miR-6730-5p, hsa-miR-6749-3p, hsa-miR-6780b-3p,
hsa-miR-6838-5p, hsa-miR-6852-3p, hsa-miR-6878-5p, hsa-miR-6891-5p, hsa-miR-7162-5p, hsa-miR-761, hsa-miR-873-5p, hsa-miR-877-5p
